mir146b
Homo sapiens, Harmonizome dataset GeneRIF Biological Term Annotations

Set type: biological term
Association: gene-biological term associations from literature-supported statements describing functions of genes
Measurement: association by literature curation

Genes (16):
BRAF, CEBPB, IL10, IL6, KIT, MIR146A, MIR146B, MIR155, MIR183, MIR221, MIR222, MIR34B, MMP16, PDGFRA, STAT3, TLR4
